platelet alpha granule
Macaca mulatta, Gene Ontology annotations

A secretory organelle found in blood platelets, which is unique in that it exhibits further compartmentalization and acquires its protein content via two distinct mechanisms: (1) biosynthesis predominantly at the megakaryocyte (MK) level (with some vestigial platelet synthesis) (e.g. platelet factor 4) and (2) endocytosis and pinocytosis at both the MK and circulating platelet levels (e.g. fibrinogen (Fg) and IgG).

Identifier: GO:0031091
Synonyms: platelet alpha-granule
Parent terms: is a secretory granule
Child terms with annotated genes: platelet alpha granule membrane (3); platelet alpha granule lumen (7)
Aspect: cellular component
Evidence codes: IBA biological aspect of ancestor; IEA electronic annotation

Genes annotated directly (1):
- F5 (coagulation factor V): is active in, IBA | located in, IEA

Genes annotated directly: located in, IEA (13):
THBS1, VAMP7, STXBP3, FGG, SERPINE2, FGB, APP, TREML1, STXBP1, MMRN1, SPARC, THBS2, APLP2

Further genes annotated to more specific terms (8):
- ACTN1 (actinin alpha 1)
- ACTN2 (actinin alpha 2)
- F8 (coagulation factor VIII)
- SELP (selectin P)
- SNCA (synuclein alpha)
- TGFB1 (transforming growth factor beta 1)
- TGFB2 (transforming growth factor beta 2)
- TGFB3 (transforming growth factor beta 3)
